RNA Polymerase III Transcription
Rattus norvegicus, Reactome, Enrichment Map gene sets

Identifier: R-RNO-74158.1
Note: members projected from human orthologs

Genes (32):
Gtf3c2, Polr3gl, Polr3f, Polr3c, Polr3k, Brf2, AC109542.1, Snapc3, Gtf3a, Polr3h, Snapc4, Gtf3c4, Polr1c, Polr2f, Polr3b, Polr2e, Tbp, Polr3e, Pou2f1, Gtf3c3, Snapc2, Bdp1, Snapc1, Polr3g, Polr3d,
Brf1, Polr3a, LOC120098305, Gtf3c1, Crcp, Gtf3c6, Gtf3c5
